Organism: Homo sapiens
Source: ChEA3 tissue library, urinary
Content: genes co-expressed with the factor in samples of this tissue

Co-expressed genes (300):
FER1L5 SCIMP RP11-52B19.10 SIGLEC10 AC156455.2 LRRC74BNL EFCAB11 ZNF969P RP11-680E19.1 TMEM191C SRARP RSPH10B ZNF383 P2RX7 OAZ3 AC025335.1 SLC68A1 ZNF19 SLC25A34 NYAP2 CD33 GUSBP2 CHFR FRRS1L FAM153CP
SLC50A1 C2orf92 DFFB LRRD1 SSTR2 ISLR2 RSPH10B2 RAD9B CHST12 ZNF345 CCDC200 RP11-551L14.4 C5AR2 CARD14 MRLN RP11-286N22.8 DNAL1 RSU1P2 ZNF382 GTF2IP7 RP11-466F5.6 APOBEC3A ZNF891 DNAAF1 ZNF766
PIGL AC105339.1 PMCHL1 ST3GAL2 XKR5 ZNF765 CLVS1 NMNAT1 GPN2 MDS2 BCLAF3 RP11-586D19.1 INPP5B RP11-506B6.7 SCAND2P SLC25A16 SBF2 SVOP MOCS3 C10orf143 METTL6 LILRA5 ATCAY C1orf167 UBE2Q2P2
OPRD1 AMD1P4 BPIFB9P DUSP28 CTD-2026D20.3 PEX5L TSPAN10 ZNF674 ZNF829 ABCB9 YIPF4 GFI1B SPATA31C1 LRIG2 RGS9 FCAR DNAJC5B TPTE2P2 ADGRD2 TEX13C WDR31 NANOG CA5A RNF103 FAM153A
ZBTB25 ZBTB8A AP006285.1 AP006285.2 DRC8 PRR27 CHST6 ZNF774 AL360294.1 EIF3EP2 IL40 FAM227A STMND1 RP11-364B6.2 IZUMO2 RP5-859M6.1 NKAP FBXO27 RP11-226E21.4 SPN ORAI2 CSF2RA MORN3 AAMDC GABPB2
PLA2G2C TBC1D27P ARIH2 TSLIG3C RP11-820K3.3 SMG1P7 ARHGAP42P4 PRAM1 AC111200.2 GPR37L1 ING5 RP11-10G12.2 ZNF483 MTND1P10 A1BG KRT42P IDO2 TAF8 SLC71A3P PDILT RP11-483G21.3 HINFP IZUMO1 RP11-229P13.2 LILRA2
HMGN2P46 HAMP BCAS4 CRX TMEM266 AACS SLC5A5 MTO1 TRIM73 TNFSF14 RASGRP3 PSPN AC092933.4 DAND5 MTND2P12 PAAF1 GMEB1 NICN1 TCEANC TLCD2 RP11-1016B18.1 PRR23C UBOX5 ZNF445 SLC25A45
GEMIN6 FAM74A4 CASP16P ZBTB8B NPAP1P3 VTI1A HOATZ ZNF70 ART3 RP11-266I3.1 RP11-333E13.4 TNFRSF13C FAM221A GPR12 TLCD3B VENTXP4 ZNF713 RP11-849H4.2 SUZ12P1 IFT38 SLC36A3 RPS6P20 RPS11P6 BEND2 YWHAQP5
SLC35E3 CTRC GALNT16 CCL16 MTND4P30 AKR1D1 AC016712.1 ASB18 DAPK2 ZDHHC24 ZNF273 HERC2P4 DZANK1 SPATA21 UBE2Q2P1 ZKSCAN7 ZNF583 RP11-77H9.1 E2F3P2 RP11-347J14.4 AC005176.2 CROCCP3 AC009967.3 COG8 CA6
AC110926.4 FCRL2 AC010287.1 PANO1 MPIG6B MYOZ3 EPB41L4A SPRYD4 TRPC5 STKLD1 TRIM72 OPA3 METTL2B LRRC36 MITD1 BMS1P1 FCF1 PGA4 NANOGP1 C17orf75 RP5-961K14.2 DNAAF6 PRXL2C FLJ42102 RPS6KA5
COX6B2 TCTN2 USHBP1 FUT2BP TMEM192 UBE2L5 HMGB1P39 SLC25A51 BRDT MPV17L LAT2 NLRP12 FAM177A1 RILPL1 GTF2IP11 ZNF557 RP11-1348G14.1 TMEM120B RP11-270M14.1 RP3-499B10.3 RP11-570L14.1 CRIPTO3 SLC26A8 AP1M1 MED11
SLC19A4P DRAXIN RP1-296G17.3 ATP6AP1L LGSN NUP210L PGA3 THAP9 TBXA2R CTD-2521M24.4 ZNF599 AL354828.1 ZNF90P3 MAPKAPK5 RP11-44F14.1 TMEM231 ZC3H6 CYP4F30P FAM131A RPP14 PSMD10P2 NANOS1 MRPL42 CYB561A3 TSLIG1

Transcription factor: VENTX (VENT homeobox)
